Cutaneous T-cell lymphoma
Homo sapiens, Enrichr library Rare Diseases AutoRIF Gene Lists

Set type: genes associated with a disease
Resource: https://amp.pharm.mssm.edu/geneshot/

Genes (105):
MSN MYC HDAC6 CCR4 ICAM1 ITCH DPP4 IL10 BAD STAT4 TLE5 FOXP3 LPP EFS PCNA IL15 CCL27 CASP3 CTLA4 CASP8 PDCD1 CD52 CD27 TIA1 CD22
CD68 CD7 CCR3 CXCL13 NOTCH1 FAS CCR10 CD1A ADA CDKN2A JAK3 MKI67 ALK CD28 CD80 SATB1 JAK1 CCL17 PALM IRF4 FADD GZMB MUM1 TP53 TOX
CTAGE1 HP CD86 PTEN CD14 KIT BCL2 CD79A STAT1 IL17C CD44 GSS CD34 CD4 SCT BCL6 IL2 LCT GAN PNP CXCL10 KIR3DL2 CD5 FASLG ICOS
BCR BID CD163 HLA-A IL2RA TNF IL4 NCAM1 NODAL STAT3 CD2 IL13 CD36 BAX CCL22 CCR7 KIR2DL2 CXCR3 IL31 MTOR HDAC1 CD19 PLS3 JUNB CDA
BCL2L1 UCHL1 DUSP22 MAL TWIST1
